# 25-hydroxycholecalciferol-23-hydroxylase activity

Organism: Rattus norvegicus
Source: Gene Ontology annotations
Aspect: molecular function
Evidence codes: IEA electronic annotation; ISO sequence orthology

Catalysis of the reaction: calcidiol + 2 H+ + O2 + 2 reduced [adrenodoxin] = (23S)-23,25-dihydroxycalciol + H2O + 2 oxidized [adrenodoxin].

Genes annotated directly (1):
- Cyp24a1 (cytochrome P450, family 24, subfamily a, polypeptide 1): enables, IEA; ISO

Identifier: GO:0062180
Parent terms: is a vitamin D 23-hydroxylase activity
